patterned macular dystrophy
Homo sapiens, GenCC gene-disease validity submissions

Identifier: MONDO:0020381

Genes (3):
- OTX2 (orthodenticle homeobox 2): supportive (autosomal dominant, Orphanet) PMID:25293953
- CTNNA1 (catenin alpha 1): supportive (autosomal dominant, Orphanet) PMID:26691986
- PRPH2 (peripherin 2): supportive (autosomal dominant, Orphanet) PMID:8485574
